Organism: Homo sapiens
Source: Harmonizome dataset DisGeNET Gene-Phenotype Associations
Set type: phenotype
Association: gene-phenotype associations curated from genetic association studies
Measurement: genetic association by data aggregation from genome-wide association and other genetic association studies

Genes (8):
- SLC18A2 (solute carrier family 18 member A2)
- SLC19A3 (solute carrier family 19 member 3)
- PHGDH (phosphoglycerate dehydrogenase)
- KIF15 (kinesin family member 15)
- IQSEC2 (IQ motif and Sec7 domain ArfGEF 2)
- MECP2 (methyl-CpG binding protein 2)
- SLC35A2 (solute carrier family 35 member A2)
- PSAT1 (phosphoserine aminotransferase 1)

Gene list: Inappropriate Crying
Link: https://www.disgenet.org/browser/0/1/0/C0860609
